gastrointestinal stromal tumor
Rattus norvegicus, Alliance of Genome Resources disease annotations

All tumors in the GASTROINTESTINAL TRACT arising from mesenchymal cells (MESODERM) except those of smooth muscle cells (LEIOMYOMA) or Schwann cells (SCHWANNOMA).

Identifier: DOID:9253
Synonyms: GANT; gastrointestinal stromal neoplasm; gastrointestinal stromal neoplasms; Gastrointestinal Stromal Sarcoma; gastrointestinal stromal tumors; gastrointestinal stromal tumour
Parent terms: is a gastrointestinal system cancer; is a Connective Tissue Neoplasms; is a Gastrointestinal Neoplasms
Child terms with annotated genes: Carney-Stratakis syndrome (3)
Evidence codes: IEA electronic annotation

Associated genes (15):
- Nf2 (NF2, moesin-ezrin-radixin like (MERLIN) tumor suppressor): implicated via orthology, IEA based on NF2 (Hsa)
- Mir221 (microRNA 221): implicated via orthology, IEA based on MIR221 (Hsa)
- Sdha (succinate dehydrogenase complex flavoprotein subunit A): implicated via orthology, IEA based on SDH1 (Sce)
- Csf1r (colony stimulating factor 1 receptor): implicated via orthology, IEA based on CSF1R (Hsa)
- Sdhc (succinate dehydrogenase complex subunit C): implicated via orthology, IEA based on SDHC (Hsa)
- Stim1 (stromal interaction molecule 1): implicated via orthology, IEA based on STIM1 (Hsa)
- Braf (B-Raf proto-oncogene, serine/threonine kinase): implicated via orthology, IEA based on Braf (Mmu)
- Mir222 (microRNA 222): implicated via orthology, IEA based on MIR222 (Hsa)
- Tert (telomerase reverse transcriptase): implicated via orthology, IEA based on TERT (Hsa)
- Sdhb (succinate dehydrogenase complex iron sulfur subunit B): implicated via orthology, IEA based on SDHB (Hsa)
- Shh (sonic hedgehog signaling molecule): marker via orthology, IEA based on SHH (Hsa)
- Bag6 (BAG cochaperone 6): marker via orthology, IEA based on BAG6 (Hsa)
- Slco1b2 (solute carrier organic anion transporter family member 1B2): implicated via orthology, IEA based on SLCO1B3 (Hsa)
- Setd2 (SET domain containing 2, histone lysine methyltransferase): implicated via orthology, IEA based on SETD2 (Hsa)
- Kit (KIT proto-oncogene receptor tyrosine kinase): implicated via orthology, IEA based on KIT (Hsa), Kit (Mmu); IEA based on KIT (Hsa)

Further genes annotated to more specific terms (1):
Sdhd
